# CCUAUCA

Organism: Homo sapiens
Source: miEAA, miRBase Seed family mature

microRNAs (1):
- hsa-miR-3927-5p
